Intrahepatic cholangiocarcinoma
Homo sapiens, Enrichr library Rare Diseases AutoRIF ARCHS4 Predictions

Set type: genes associated with a disease
Resource: https://amp.pharm.mssm.edu/geneshot/

Genes (200):
ABCC1, ABCD1, ACIN1, ACTN4, AKT1, AMPD3, ANAPC2, ANO6, ANXA11, APH1A, APLP2, ARAP1, ARHGEF11, ARHGEF2, ATP13A3, ATXN2L, B4GALT5, BCL3, BLTP2, CALR, CANT1, CAPN1, CAPNS1, CAPZB, CCAR2,
CCDC71, CEBPB, CERS2, CHMP4B, CHPF2, CLPTM1, CMTR1, CTNNA1, CTNND1, CTSD, CTSZ, CYFIP1, DHX38, DLST, DNM2, DOT1L, EHBP1L1, EHD1, EIF4G1, ELF4, ELL, ERF, ERGIC1, ETS2, FAM120A,
FBRS, FCGRT, FLII, FOSL2, FURIN, GAA, GAK, GANAB, GATAD2A, GCN1, GNB2, GNS, GPR107, GPR84, GRAMD1A, GRINA, GRN, HDLBP, HELZ2, HEXB, HK2, HNRNPUL1, ICAM1, IER3, IFNGR2,
IGF2R, IL13RA1, INF2, INPPL1, ISY1-RAB43, ITPKC, KDM5C, KHNYN, LAMP1, LASP1, LRP10, LRRC59, MAN2B1, MAPKAPK2, METRNL, MGAT1, MGAT4B, MINK1, MLEC, MMP14, MMP19, MOGS, MVP, MYH9, MYO1E,
MYO9B, NACC1, NAGLU, NDST1, NECTIN2, NFE2L1, NFKB1, NFKB2, NIBAN2, NINJ1, NOP9, NUCB1, OGFR, P4HB, PACSIN2, PARP4, PCNX3, PDIA3, PFKFB3, PHRF1, PI4K2B, PIM3, PLAUR, PLCB3, PLEKHM2,
PLXNB2, PNPLA6, PPARD, PPIF, PSAP, PTBP1, PTPN1, RAB20, RAB35, RAB5C, RAD23B, RAPGEF1, RELB, REXO1, RIPK1, RNF19B, RRBP1, SBNO2, SDC4, SDF4, SEC16A, SEC61A1, SEPTIN9, SLC15A3, SLC16A3,
SLC39A7, SLC4A2, SMG5, SNX33, SNX9, SOCS3, SPHK1, SPSB1, SQOR, SQSTM1, SRC, SRXN1, STEAP3, STK24, SUPT6H, SURF4, SZRD1, TAOK2, TBC1D2B, TFE3, TGOLN2, TICAM1, TJP2, TLN1, TM9SF3,
TM9SF4, TMBIM1, TMEM127, TMEM63B, TNFAIP2, TNIP1, TNS3, TOM1, TPD52L2, TPM4, TRAPPC10, TRIM25, TRIP10, U2AF2, UBE2Z, UNC93B1, UPF1, USP12, VASP, VAV2, WDR1, WDR81, ZC3H12A, ZDHHC5, ZNF710
